TMEM220 (Homo sapiens): relations recorded in curated interaction databases

TMEM220 interacts with ACTA2 (IntAct/BioGRID) [PMID 28514442, 33961781]; COX6B1 (IntAct/BioGRID) [PMID 28514442, 33961781]; GAPDHS (IntAct/BioGRID) [PMID 28514442, 33961781]; LRRC3B (IntAct/BioGRID) [PMID 32296183]; PACSIN3 (BioGRID) [PMID 33961781]; PTPN11 (IntAct/BioGRID) [PMID 28514442, 33961781]; SRC (IntAct/BioGRID) [PMID 28514442]; TMEM14B (IntAct/BioGRID) [PMID 32296183].